# nuclear type mitochondrial complex I deficiency 4

Organism: Danio rerio
Source: Alliance of Genome Resources disease annotations
Evidence codes: IEA electronic annotation

A nuclear type mitochondrial complex I deficiency that has material basis in homozygous or compound heterozygous mutation in the NDUFV1 gene on chromosome 11q13.2.

Associated genes (1):
- ndufv1 (NADH:ubiquinone oxidoreductase core subunit V1): implicated via orthology, IEA based on NDUFV1 (Hsa)

Identifier: DOID:0112082
Synonyms: MC1DN4; NDUFV1-related condition; NDUFV1-related disorder; NDUFV1-related disorders
Parent terms: is a autosomal recessive disease; is a nuclear type mitochondrial complex I deficiency
